Organism: Homo sapiens
Source: ChEA3 tissue library, circulatory
Content: genes co-expressed with the factor in samples of this tissue

Co-expressed genes (300):
SLC48A1, HOXC9, POU5F1, PAX2, TP73, E2F2, MNX1, KRT8, UGT2B7, CA10, RASGEF1C, MANEAL, LRRN4, USP43, TERT, NOTUM, ZBED10P, C1QL1, FBXO2, LARGE2, TINAG, AP1M2, ZIC2, CD70, LSR,
CAPSL, AUNIP, C1QL4, NETO1, S100A2, SPINT2, VSTM1, CSPG5, INSM2, KREMEN2, NEUROG2, NBEAP3, PHF21B, KIAA0319, ARHGEF16, SEPTIN14P12, CDC42BPG, PDZK1IP1, CATSPERZ, RBM11, PDZD4, PKP3, ADGRB1, MT1JP, ZBED2,
LRTM2, CDT1, PRSS22, BEGAIN, NCOR1P1, KCTD14, H2AB3, MAD2L2, BRSK2, GJB3, PSMG3, UCN2, SPATA33, LY6K, HOXD11, IL22RA1, CDRT15P10, RARRES2P6, GALNT14, RIPK4, RAB19, HENMT1, KIF2C, RHEBL1, CLDN9,
MYBL2, FAM241B, DLX1, PROC, CDK5RAP1, BAIAP2L1, KISS1R, DDX27, TMEM52, CLPSL2, PKMYT1, KRT32, MCIDAS, RAP1GAP, FBXL16, AC007325.4, KHDC1L, CAMSAP3, E2F1, HMSD, CITED4, OTX1, LHX1, ENO1, MAPK8IP2,
CCNO, RP11-501C14.7, CTSV, NMD3P1, CNFN, PIMREG, RECQL4, KIRREL2, GPRC5D, WDR62, IFNLR1, RTN4R, STRA13, PTPMT1, TRAIP, HUS1B, RIMS3, WWOX, RP13-726E6.2, RPS6KA1, CATSPERQ, FAM81A, GPRIN1, CYP4F29P, APOBEC3B,
LA16C-60H5.7, GRIN2C, PSMC3IP, WFDC2, FAHD2B, NCAPH2, XK, RIMKLA, NUDT1, MATN4, GAD1, MT1E, CRYBG2, TOMM40, TRIM7, SYP, SHISA8, MT1XP1, H2AB2, SERPINA6, EPHA6, GPR3, RP4-800M22.1, TRIML1, ACTR5,
SPDEF, HSD17B10, PRR5-ARHGAP8, TMEM191B, UBE2S, BCL2L12, HOXC13, NMU, NELFCD, NRG2, IRX2-DT, BRD9, ASPNAT, DBNDD2, GREP1, TIMM50, TMEM89, RHOV, B4GALNT1, HMGB2P1, KRT16, RBFA, SLCO4A1, PQBP1, ITPKA,
WWC1, DRC10, ZNF593, DISP3, MT2A, CHMP1A, CFAP73, DLL3, NSUN5, PRKCZ, FAM43B, DMKN, FAM25A, ATAD3B, SACK1B, MTG2, ELF3, PADI1, ELFN1, TIMM17B, LBX1, TSEN54, ADM5, ACAA2, CFAP144,
C19orf33, SFN, PLEKHG4B, SUV39H1, TUBB7P, MAP7, UBE2C, RIPPLY2, AC016292.3, RRP1, DNAI1, CYC1, EGR4, CENPV, CDCA5, TRIP13, KLHDC4, SYNGR4, LRRC61, GRB7, SYT8, TUBB8B, TUBB8P7, FAM209A, TGFA,
CLPTM1L, RUMY2, SPMAP2, GALR2, GSS, TUBB8, CFAP90, CORT, RP1-34B20.4, OR2B6, OVOL2, ACOT1, DUSP9, KRTAP2-4, AKR7A3, KAAG1, ADORA1, ORC1, ZNF602P, PLP2, SLC29A2, TK1, HES6, RP1-85D24.3, CIB2,
COCH, ADRM1, DDR1, SNRPB, KLC3, CCNE1, PDF, F8A1, ROPN1L, FAF1, HSD11B2, RP11-109N23.6, SYNGR3, F12, TONSL, LLGL2, S100A6, CTAGE8, OR2W6P, RHOF, MVD, RUMY4, RFC2, CHAF1B, H2AX,
CLDN1, DHDH, KCNK7, IFNGR2, GJB7, ATOH7, TGM4, PAQR4, SSTR5, EVPL, TTC9B, ABCC6P2, GLTPD2, TMEM40, CDCA8, SFMBT1, SMIM45, PAFAH1B3, HMCES, ENTPD2, IGSF3, C11orf86, HESX1, CHTOP, DPF1

Transcription factor: HNF1B (HNF1 homeobox B)
